# rostrocaudal neural tube patterning

Organism: Macaca mulatta
Source: Gene Ontology annotations
Aspect: biological process
Evidence codes: IEA electronic annotation

The process in which the neural tube is divided into specific regions along the rostrocaudal axis.

Genes annotated directly (1):
- ATP6AP2 (ATPase H+ transporting accessory protein 2): involved in, IEA

Further genes annotated to more specific terms (2):
- SSBP3 (single stranded DNA binding protein 3)
- KDM2B (lysine demethylase 2B)

Identifier: GO:0021903
Parent terms: is a anterior/posterior pattern specification; part of neural tube patterning
Child terms with annotated genes: midbrain-hindbrain boundary development (2)
